Organism: Homo sapiens
Source: Gene Ontology annotations
Aspect: biological process
Evidence codes: IBA biological aspect of ancestor; IEA electronic annotation; ISS sequence or structural similarity

Genes annotated directly (4):
- NPTX1 (neuronal pentraxin 1): involved in, IBA
- NRP1 (neuropilin 1): involved in, ISS (occurs in heart; occurs in aorta); IEA
- NTRK1 (neurotrophic receptor tyrosine kinase 1): involved in, ISS; IEA
- SEMA3A (semaphorin 3A): involved in, ISS (occurs in heart)

Genes annotated directly: involved in, IEA (5):
ECE1, EDN1, EDNRA, ITGA4, NPR2

GO term: axonogenesis involved in innervation
The neurite development process that generates a long process of a neuron, as it invades a target tissue.
Identifier: GO:0060385
Parent terms: is a axonogenesis; part of innervation
